Relations of Homo sapiens IGKV2D-28 in curated interaction databases, through Pathway Commons

IGKV2D-28 interacts with METTL3 (IntAct) [PMID 29507755]; NME2 (IntAct) [PMID 17353931]; TRDMT1 (IntAct) [PMID 17353931]; ZBTB18 (IntAct) [PMID 35800763].